Organism: Homo sapiens
Source: DIANA-TarBase v9 (part 1 of 3)

Targets supported by AGO-IP (9):
SNCG, PTCH2, SLC25A53, ERN2, CBLC, EOLA1, IHH, BIK, CA2

Targets supported by AGO-IP, HITS-CLIP (3):
- OSCAR (osteoclast associated Ig-like receptor)
- POF1B (POF1B actin binding protein)
- TUBA1A (tubulin alpha 1a)

Targets supported by AGO-IP, HITS-CLIP, Luciferase Reporter Assay, PAR-CLIP, Western Blot (1):
- CCNE1 (cyclin E1)

Targets supported by AGO-IP, HITS-CLIP, Microarrays, PAR-CLIP (1):
- PPP1R11 (protein phosphatase 1 regulatory inhibitor subunit 11)

Targets supported by AGO-IP, HITS-CLIP, PAR-CLIP (6):
- ARL2 (ARF like GTPase 2)
- FSTL1 (follistatin like 1)
- RABAC1 (Rab acceptor 1)
- RPS14 (ribosomal protein S14)
- TNFSF9 (TNF superfamily member 9)
- XKR8 (XK related 8)

Targets supported by CLASH, HITS-CLIP, qCLASH (1):
- SH3BGRL2 (SH3 domain binding glutamate rich protein like 2)

Targets supported by Chimeric fragments, HITS-CLIP, PAR-CLIP (1):
- FAM171B (family with sequence similarity 171 member B)

Targets supported by Chimeric fragments, PAR-CLIP (1):
ARF6

Targets supported by HITS-CLIP (2483):
SNX11, TMEM207, SUFU, DTNA, TMEM184A, ARHGAP18, ZNF333, ESR1, ASB13, DZIP3, SMARCAL1, EDNRB, INTU, ATRX, IL6R, ZNFX1, UBR1, ENSG00000256500, IQCJ-SCHIP1, ROCK2, RAB5B, ROCK1, LIFR, PCDH11X, RASGRF2,
MDFIC, RNF152, TRANK1, ENSG00000289027, C1QB, ZC3H7B, TOR1A, ZNF180, SMG1, PDIA4, TTC23, DAPK3, SRSF10, RAB39A, INPP5A, MYO6, SGTB, ZHX3, GABRB3, PTEN, NIT1, GPR26, PHTF2, DOCK3, ECPAS,
RAB12, SLC19A3, SYNRG, MBLAC2, PCSK1N, AJM1, HACD2, LONRF2, SRP72, NT5C2, ETFB, HECTD2, PRR15L, CNOT11, CLIP2, MKKS, ADAMTS3, ZZEF1, SHC3, GABBR1, MAGI3, MAP1S, CD37, PCDHAC1, GPR155,
TBC1D2, CHM, AKAP9, SORT1, RABGAP1L, CHL1, MAGI1, PCDHA1, NAT10, SLC30A1, RALGPS2, INO80D, UBLCP1, HMCN1, EHHADH, WASF3, FHIP2A, RNF20, FAT3, ZNF770, KCNE3, EGLN1, RPL21, PIK3R3, ARCN1,
CPS1, ACRBP, MDH1, ENSG00000254673, OSBPL9, FAABTP, DNAJC22, BNC2, EFR3B, CSNK2A1, ZC3H7A, NSMCE2, DUS4L, PCDHGC5, VWA8, PCYOX1, AOX1, GPHRA, NRN1, SC5D, UBR2, NOS2, LONRF1, LTBP2, INTS11,
DMD, OXSM, TMEM130, GABRB2, NGLY1, CPSF6, KCNC1, DIXDC1, PBXIP1, ZYG11B, FITM1, TRIM33, TIMM13, SERGEF, RLF, RUNDC3B, ODR4, SLC6A14, SHH, STRBP, TIPE2, ATL1, KIAA1549L, CHDH, DNMBP,
ENSG00000288636, POLRMT, STAU1, MICB, PHLPP1, TUFT1, NIPBL, TMTC1, CLASP2, ACBD3, FBLL1, HNRNPH2, HDAC2, CYP2S1, STIM1, TRIM23, RBM18, ROBO4, LFNG, MYCN, ACAP2, STAU2, PBRM1, FZD3, EIF4G3,
NBR1, ELAC1, CCNI, DNAJC1, SMS, RGS17, SGK1, SCRN1, NMNAT2, NPHP4, ZHX1, ARHGAP35, FOXP2, CAMK4, XPC, FZD4, SELENOM, STAP2, STXBP5L, ITSN1, MT2A, MT1G, GLMP, PCDH8, PROSER1,
CAB39, CYRIA, MBOAT2, SIRPB2, CRNKL1, ABHD14A-ACY1, BRIX1, YTHDF2, DENND6A, NSUN2, ZDHHC23, AP1S2, ADGRL2, ENSG00000284820, RNF130, TAF12, SKP1, MAST4, SCN1A, ENSG00000267228, FRMPD3, ECEL1, ATP11B, ADAMTSL3, ABHD14A,
SLAIN2, CARD19, SLC5A10, ITGA9, CLMP, MAGEH1, APBB2, LYSMD3, ADAMTS12, PPP1R13B, MON2, NDUFS1, EIF3E, BRIP1, DIRAS1, FOCAD, IFT20, ENSG00000285218, SORBS3, EIF3CL, MAN2A1, USP19, CNKSR2, DENND2B, MED14,
ENSG00000261832, ENSG00000281883, RXRB, TTLL7, RBMS3, VWF, DOP1A, NDC1, BABAM2, ATP6V0A1, MRPS18A, MAPK8IP1, BPIFB2, HIBCH, MED18, ACTN2, SMYD4, WDR47, TRMT1, NUP107, PDHA1, PLPPR4, PPAT, NBN, LYRM4,
RBM10, NCK1, TMEM209, SGIP1, ZFYVE26, SERPINA1, BATF3, ENSG00000273734, CCDC80, ENSG00000288674, ZNF251, DHX57, LMO7, ENSG00000267261, REEP5, ANKRD9, AP2A2, DMXL1, RPS6KA3, SALL4, ANKRD29, SPTAN1, GPR179, TIGD3, SACK1B,
CENATAC, SENP3-EIF4A1, PMF1-BGLAP, USP28, ENSG00000250264, CHMP1B, RGPD3, KLF3, BCAS1, LRRTM2, COL4A2, PLEKHF2, SORBS1, CDKN2D, GIGYF2, JAG2, GADD45G, SHPRH, MAPDA, DOCK4, ANKRD44, IFT70A, SRRM4, RELN, NEUROG2,
COL25A1, OSR2, PGK1, TMOD2, ZNF805, MTA3, TRAPPC10, IBA57, UNC80, PPFIBP2, IFNLR1, IDS, SERPINB9, PTPN9, ANO4, PRICKLE2, DUOX2, ABHD8, MOCOS, BORCS7, NTSR2, GK5, TRAPPC8, KCMF1, SOS2,
SLC34A1, MN1, ZNF548, PACRGL, WDR89, CRYZL1, REEP1, FOLR1, MMUT, DCAF6, SLF2, RNF40, BICC1, AGL, TMEM178B, ACSL1, TMEM59L, HPS3, PCM1, COX10, SNX4, PLOD1, ARHGAP42, SEPTIN10, CDC42EP2,
CREB1, IFIT2, PDCD4, MICAL2, RALGAPA2, SCFD2, KLHL11, NT5DC3, STK36, IARS1, TRPM4, SLC7A14, PJA1, HMOX2, MAMSTR, GPD1, LRIG3, OCLN, USP8, SLC1A4, ADAMTS1, TBC1D2B, VPS53, YWHAZ, TOPBP1,
PIM3, TMEM87B, VPS13B, ITPKB, RAB40B, LUC7L3, CCL7, USP7, COL20A1, DDX1, CR1, PON2, LRP1B, HSPA1L, HTR2A, SPARCL1, ALDH2, ADAMTS19, PRDX5, STX17, FRMD8, DACH1, APPBP2, TAF9B, SEPT5-GP1BB,
HPS6, PPM1K, BTAF1, VIRMA, SLC6A1, PSMC5, APRT, ASPA, PRRG2, MYL12A, KCNK6, PRKAR1B, DUS4L-BCAP29, USP47, MACIR, VWA5B2, RFX3, PPP1R18, SYDE2, TIAM1, JMJD4, STK4, IGF1, CENPB, CASKIN2,
SPATA13, TRIM8, TMEM35A, TDRD5, SDR39U1, RNF13, GABPA, SH2D2A, UBOX5, MAN2B1, RADX, DNAJC2, ACY1, TM7SF2, LAPTM5, PNPO, SOBP, SMIM22, SLC12A6, ENSG00000272822, FST, EPCAM, MAP1A, DPYSL5, PSMD14,
BLTP1, PDCD7, IPO9, EML6, MPI, MATR3, APLP1, SLC13A3, CGREF1, SEMA3B, ATRNL1, ELAPOR1, ANKHD1, USP6NL, WDR54, OTUD6B, EFEMP1, SMARCD2, PCNT, MSH3, THADA, ZNF70, NCEH1, SPATA20, SNX24,
GPC5, STRAP, HDAC5, HNRNPCL2, EIF3M, CDK14, DLC1, STX3, GTPBP1, ATXN7L1, ERAP1, KRIT1, HIP1R, ENSG00000268361, MMP15, KCNT1, PPFIA1, INO80B-WBP1, MAP3K2, ENPP2, DENND5A, PMP22, SVIL, BMPER, PDE10A,
PLEKHG4B, BRAP, GMFB, GCC2, SLC22A17, RETREG1, PI4KA, UBE2N, PIEZO2, THOC1, RWDD1, FBXO46, FDXR, HARS2, ATP2C2, GPRC5C, RPH3AL, ZFX, BAZ1A, GLB1, IVNS1ABP, TBL3, PRXL2A, TVP23B, FAM241A,
GOLGB1, MCRIP1, IL4R, DCTN4, KLHL36, RER1, PTRHD1, TARS1, ENSG00000285943, SLC9A8, FOXO1, PHYKPL, ENOX2, ENPP5, MED12, MYL6B, YEATS2, ATP11C, ELOVL4, FNDC3B, HMGN3, CHSY3, PPM1G, SLC1A2, SQOR,
FLRT2, GRAMD2A, GNB5, SOX5, LASP1NB, PTGIS, ELMOD1, DNAJC10, PAAF1, RAB11FIP2, DAPK1, AMOT, COX15, TLCD5, RPS23, CCNC, CHMP4B, THRA, CTSB, TMEM8B, PTK2, ATXN2, CSNK1G3, ENSG00000286165, ZFYVE27,
TRAPPC14, RXRG, ENOX1, ENSG00000250349, ADA2, PPP1R9A, ENSG00000283761, IFT74, VSTM2A, PTK2B, ALDH5A1, TNK2, SAFB, PLA2G12A, HID1, RAB29, CARF, EIF4B, HCN1, RAB32, SOCS6, PM20D2, ZNF518B, GGA2, RAB3GAP1,
RHPN2, TM9SF1, DYNC1LI1, USP24, WNT3, MTMR9, BECN1, VAMP5, STEAP3, TMEM35B, UBXN4, GPR153, ENSG00000197991, EIF2S1, ARHGAP17, RBFOX2, SH3RF1, USP37, TCF25, DNM1L, ABCB9, STAC2, OSBPL1A, FOXC1, DDB1,
WNT5B, INHBB, RANGRF, PCDHA9, VKORC1L1, FUZ, ACSL6, RPAP3, PSMB7, SYN1, DECR1, CCDC85C, SCN3A, RBM46, SYF2, NEURL1B, STXBP1, SIGLEC15, SYNJ2, TMEM184C, SLC22A4, BRINP2, TNXB, FBXO28, COPS4,
ELOVL7, NFAT5, PGS1, UNC13B, CTNNAL1, TMEM170B, ASB6, ENSG00000285991, ARFGAP3, EVC, C5orf15, NUP210L, TBCEL, TLR7, IMMT, PCDHA11, FUCA1, TXNRD3, HECW1, SKA2, ALPK2, KCNJ2, TMX2-CTNND1, ATP2B2, UBE2W,
NFRKB, ADH5, GNG5, IRS4, UBE2Q2, VAMP4, SMIM14, CSNK1G2, LOXL4, TSC22D1, TUBGCP3, COG3, TIPRL, MIF4GD, NUDT21, UXS1, ENSG00000261582, UNC5D, RHBDD3, GTF2B, TTC21B, SLC41A3, ENSG00000289694, ATP11A, CABP1,
USO1, ABCB10, ENSG00000285779, SAMM50, DCTN2, CNOT10, EIF2A, WDR33, EFR3A, AP3S1, MYH10, LYN, TMEM50B, STON2, ETV6, TMC7, HNRNPA1L3, NOMO2, FIG4, YKT6, LOC128031836, INTS5, NWD1, USP49, PTPRG,
ZNF181, SLC71A2, CPLX2, UBQLN4, KCNV1, EFTUD2, DDX24, PDE12, ZNF292, ECM1, MAPK9, TRIM9, TM9SF4, PRDX3, ATG7, PALS2, JAK1, EMC4, COL4A1, CSF3, FBXW4, LIN7C, UQCC1, SRGAP1, SLC35E4,
NT5E, DTX4, PDK3, TMEM256-PLSCR3, PHF24, ATMIN, RNGTT, DNM3, HEATR5B, CHMP4C, M6PR, YTHDF3, CD24, IVD, GPR160, GRIA1, ERC1, HPCAL4, AMBP, RCOR1, POPDC1, XPOT, PRKACB, TRPM7, PSD4,
WDR55, ENSG00000284989, DNAJC14, STAG1, UBE3A, SIDT2, PHF20, SPMIP6, THRAP3, MTIF2, ENSG00000285953, GLG1, ZNF580, AASDH, URI1, KCNH8, TRAPPC2, SEPHS2, COL21A1, PSMD1, COBL, DENND4C, SELENOF, RELCH, APOB,
GRM5, PTGER3, LAMP1, CCDC68, UTRN, SREBF2, MATK, NFATC3, HSPA9, DYNC1I1, VPS26A, POLH, CKMT1B, ARMCX3, GRIN1, RAP2C, PCCA, NUP93, CORO1B, RBKS, LSM14B, ROR1, KCTD10, ZBTB37, WRAP53,
PML, TRAPPC2B, SSR2, EPB41L4B, IL34, RGS16, SLC75A1, CERS4, WAS, MED12L, NSUN7, MACO1, BICD1, SAC3D1, C1QL3, SLITRK4, MOSPD1, ELF1, RNF115, MYO10, RIC8B, ASCC3, GEMIN5, HSPA4L, ANGEL1,
ENSG00000276418, TSPAN18, CLIP3, CNTN5, MGAT4A, NLK, PDGFRA, HSD17B12, SEMA4C, QKI, TCF15, NCBP3, UBE2K, PHKB, FCGBP, SIX4, SACM1L, FBXO41, CXCL14, AFG2B, ARHGAP21, GRIA3, SLC45A3, SNX27, RRAD,
SERTAD4, L3MBTL4, ETFBKMT, SLC43A2, PCCB, SYT11, PDE1A, NFATC2, ENSG00000258653, COL5A2, TPRA1, NRARP, TTC39B, SHROOM4, DMXL2, PCDHA12, LAMA2, PAFAH2, HGSNAT, PCDHA13, OSTC, MEIS2, TMEM167A, RBM12B, CHRM2,
TLL1, A2M, NSMAF, DLG3, ADO, ASXL1, TLNRD1, ATAD1, MYO16, MARCHF7, CABIN1, CDC23, ACO1, ENSG00000285816, KTN1, ATP1B1, CNTNAP4, TUBG1, CCDC22, CLN3, LRIG1, ABL1, NLGN4X, ITPK1, NUDT18,
KCTD3, PALLD, BID, ENSG00000273398, ENSG00000272410, ST3GAL3, DHX38, XYLB, CTDSPL, ZMYND8, ITGA6, CDC42BPA, NUDT12, MARS2, LYPD3, TTC39C, PCDHA8, CCHCR1, PALS1, TCTN2, CDK11A, PPP1R37, MAP7, PAQR6, UBE2V2,
MID2, THUMPD3, ANK1, CFAP44, UGGT1, CCT5, PRR13, GATA4, BAMBI, NPTXR, MITF, EPHX2, COL1A2, SLAMF7, UBE2H, JMY, DHRS2, UBE2V1, SOX9, HECTD1, LRP4, COQ8A, FUBP1, TP53BP1, CIAO3,
NUP133, RYR2, CUL4B, ABCC5, DHX16, TRAPPC11, HCCS, ABTB2, EEF2KMT, LTAP1, MMP14, MRPL1, LACTB, ZBTB11, GARRE1, OSBPL3, DUOX1, ATM, AMBRA1, IQGAP1, TRUB2, ZMYND11, CIAO1, SLC33A2, ISOC1,
ALDH18A1, AKAP12, MED28, NADK, RAB28, LY6K, ADGRB3, THBD, TGFBR3, ARV1, HLTF, NUP205, MAPT, MGLL, IPMK, RAD51D, GFPT2, VPS50, ARID4B, CAB39L, NAPB, WDR24, COL12A1, ANKS1B, TUBA1B,
KRT18, SLC49A4, NBEA, CCK, IGSF3, PRDM6, CCDC93, GATAD2A, KCNK12, ACSL4, APH1B, TTLL11, GPR83, NOTCH3, HECW2, KIDINS220, FAM89B, RYBP, TOX4, GFM1, BCAS4, TTN, FGGY, ETS2, C1QTNF4,
WLS, CDH8, OAZ2, RBM24, LMOD2, BHLHE40, SPPL2A, EDA, CCDC127, ATE1, SPPL2B, VGLL4, CSRP1, MAOA, NFE2L2, MET, ZFP37, SPOCD1, PLD1, SRP54, ADAM17, MMGT1, UST, BDP1, ENSG00000259522,
APOD, SNRNP40, FSTL4, TWSG1, ZZZ3, PARP8, SNX13, GALNT14, ABCB7, CADM2, KIAA1549, SLPI, CYP46A1, SRPX, OTUB2, HLA-C, DIP2B, PLEKHA3, LYSMD2, DNAJC24, ABCD2, PDIA3, PREB, CCNB1IP1, CYP2R1,
GREB1L, SH3GL2, DGAT1, HAS1, RUSC2, TNFSF10, NUP155, SEC14L1, PSD, PAK5, DTD1, A1CF, GPX1, SPOPL, CCDC71, PJA2, SOCS5, TTYH1, ABCD4, RGS5, PRRG1, CTBS, TCEAL4, PCDHA2, UBP1,
PIK3C3, WDFY3, MFSD1, MEF2B, ITGA1, TPP2, NAB1, ARHGEF3, RNFT2, ZNF142, PDIA2, ARPC1B, CARS1, MOBP, ZSCAN22, CNTNAP5, FOXO4, KIAA0319, CNTNAP1, HERC6, BRPF1, SLC12A8, NOLC1, ENSG00000288721, NEGR1,
PPP6R2, MOG, TMED7-TICAM2, GPATCH1, C19orf12, GRHL1, MAP10, TAPT1, SPICE1, IFIH1, FYRD1, PCLO, IGSF9B, RSBN1, ANK3, TAS2R30, RHOT1, CBFA2T3, KBTBD3, UGT1A4, PIGQ, KIF5C, MCM3AP, GOPC, CPB1,
PROX1, ZNF862, SEZ6L, WASHC4, MYRIP, TMEM87A, KANK2, SLC6A17, ATRIP, PDGFB, TES, GRAMD2B, MME, ZNF664, ZSWIM6, SLITRK2, FAM193A, LEMD2, DENND2D, TMX3, PLEKHH1, DMAP1, ACVR2B, FDFT1, PRKCB,
TMCO6, EXOC2, RIC3, DNAJC5B, SLFN12L, P2RY2, NAGS, MRFAP1, VAMP7, CAMK1, KLHL5, NOS1AP, EPC2, MFSD8, PCDHA4, PIAS4, F2R, STAM, NOP9, SLC24A2, NTN4, PRICKLE3, SLC25A4, TMEM179, GP1BB,
CBLB, OPHN1, STC1, TPK1, C1QC, EIF4EBP2, TIPARP, WNK3, HEATR1, DDAH1, TMEM33, RIOK3, RPS6KB2, SPPL3, SYT14, AMD1, MYT1L, ENSG00000284776, TRIM32, SLC35F1, FAF1, SRP68, ANGEL2, AHI1, RTL8B,
ETV1, NFASC, ITPRIPL2, ACAA2, STX16, CASTOR2, PALM, ANKRD65, FAM234B, TBC1D9, MEGF9, ZBTB9, METAP1, SP3, RAD51C, PIK3CG, ZBTB41, AASDHPPT, STXBP2, RMI1, SLC32A1, MGAT5, ORC3, TFE3, APOO,
SLC6A7, SETD6, PCDH20, ENSG00000286239, HTR1A, LINGO2, ECHDC1, ACIN1, GDPD5, ANK2, SMC6, ALMS1, GALNT10, COG2, CHADL, COG7, MBNL2, TRPM2, SLC37A3, AFF1, MGMT, ARPP21, ST7L, RNASEH2B, FAM107B,
ZNF449, REV1, SNIP1, ZNF827, CARMIL1, PEX3, ENSG00000255639, KIF2A, GOLGA6L9, FERRY3, ARMC8, DOCK6, RB1CC1, SMARCC1, PIK3IP1, AMIGO3, ARMC2, SYTL2, ZBTB25, OLFM1, DPY19L3, RASA3, ZNF639, PAF1, STK3,
ABCB8, RENBP, CAP2, BOP1, SFXN1, TOP2B, ENSG00000285982, EDIL3, GALNT4, HPSE, SUPT6H, HEXIM1, TRAPPC4, ZNF343, GMPR2, MATN3, TPPP3, MMAA, TRPS1, GDI1, PDF, HIKESHI, CPT1A, RHOBTB1, MAGI2,
NCOA7, TRPM6, CNTN3, TARDBP, SLC7A6, TMEM106B, DLG1, PPM1F, CELF1, ZNF219, FIGNL1, PI4K2B, KCNJ6, MAN1A2, DNM1, ATXN7L2, ENSG00000272617, DIO2, ENSG00000267001, WSCD1, ENSG00000287694, ERBIN, CPT2, C1orf116, TRIM37,
ZNF483, HIP1, PRRG4, CBLL1, ASTN1, STARD13, B4GALT4, TET1, GRAMD1B, RSF1, KDM1A, GTF2A1, NR2C1, TNKS, PPP4R3B, CCSER2, DRD1, DENR, MVP, DPY19L1, YPEL2, PODXL, METTL25B, LRRC8D, CERS1,
PDGFC, NKRF, PURG, DENND4A, BRMS1L, CHCHD7, NDRG4, PGAM5, ENSG00000285505, NALCN, TAF2, USB1, CHRNA5, UBE2G2, CD82, COLEC12, TNFAIP3, DGKE, ENSG00000290230, SNRPD2, GPATCH11, ABCF2-H2BK1, MPC1, NLN, MFF,
NAALAD2, USP3, ZNF608, ZG16B, PRKAG2, TMEM67, ESCO1, CCDC117, KLK10, MAP3K7, CISD1, ELP2, NR2F2, BAG5, VANGL1, DIRAS3, NSUN4, NCK2, PXYLP1, CDK9, GARNL3, AMIGO1, ECHS1, SLC60A1, CD163,
RPS6KA6, CEP15, PKNOX1, SPAG9, GLRA3, ARHGAP12, RALGPS1, SLC4A4, GPBP1, GCNT4, GDF1, NAPEPLD, ART3, FBXO44, KCNN3, BRWD3, PDK4, CHRM1, SCHIP1, SETMAR, PHLDB2, GDPGP1, TRABD2B, UBE2O, CTIF,
KBTBD11, AHCYL2, LRP6, SQLE, BORCS6, NRXN3, CHRNA2, SEMA4D, GLIS2, UNC79, PCBP2, AUH, PAPPA, TTC8, UBE2NL, BOD1L1, NEK5, CAPN3, SOAT1, PTPRM, RTL8C, DCAF16, RNF44, NAV2, SMC1B,
CTU2, CSF1R, AGA, C17orf113, ENSG00000287856, LRP11, ADGRD1, TSPAN2, ABCA1, GNAI1, CES1, RGMB, DIS3L, EPAS1, ENSG00000288894, POU3F2, LPIN1, STAT1, RRAGB, MAP3K5, GTF2F2, LHFPL6, RAB5C, GPATCH2L, CSE1L,
LHX4, ENSG00000285238, RBP4, CHIC1, CTNNA2, CCDC186, CD84, AGPAT2, APAF1, CD93, PCDHA3, SNURF, FGFR2, NETO2, DXO, PRELID3B, ERBB4, HNF4A, CRYM, CBX3, PIP4K2B, ZDHHC20, KCTD16, ANKRD1, TEX2,
TTBK1, DISP2, GLUD2, EEF1G, ZFHX2, MAP3K12, LYPD5, ENO2, MCC, PELI2, TMOD3, RAB9A, CTTNBP2, SAMHD1, ATAT1, KCND3, ARL6IP5, ZC3H11A, DAGLA, TMEM131L, SUGT1, PRRC2B, SLC12A2, GPCPD1, ANXA5,
STYXL2, CSRNP3, ARHGAP30, MTHFD2L, GRIK3, RAB2B, KCNT2, SNAP91, ENSG00000241489, RAP2A, AP5M1, SCN8A, GPR12, TSPYL5, TMEM131, ADRA2A, MTMR3, SPEF2, HGFAC, REPS2, TSFM, ITPR1, CIBAR1, TDRD1, ISCU,
ZBTB16, POU2F1, EFL1, TSN, ENSG00000269403, INO80B, F2RL1, DBT, TBC1D15, RPS27A, MAN2A2, SRSF1, EVI5, ADAT2, NUAK1, INSIG2, FAM111A, EPS15, ARAP2, CAPRIN2, ZNRF2, RTN2, PLCB4, LACC1, MAP4K3,
MAPKAPK5, HEATR6, NME5, PUS7L, CALHM1, H2BC6, PCDHB9, HS6ST2, TGFBR1, PCDHGB1, SLC26A11, LDLRAD4, SINHCAF, FXR1, ZNF416, SEMA5B, ABI3BP, CEP152, DDX20, NBEAL1, POC1B-GALNT4, LRRC7, PSMC2, TMEM62, RNF24,
SIK1, RAP1A, PIK3R2, ALS2, NTRK3, PPP4R3A, PHACTR1, RUSC1, FAM219A, ALS2CL, RNF207, KIF13A, PRELID1, TDRD3, PLCG1, C11orf24, SMURF2, FAM135B, MYO15B, TRAK1, TTL, CDK11B, SBF2, PIK3CB, TLN2,
DOC2B, RPE, ABCA5, DUSP1, BCAM, PPP1R21, RBM14-RBM4, WTAP, TNFRSF21, RASAL2, SGPP1, DNAJA4, XPO5, UCHL1, HIVEP3, MIDN, TSKU, SOWAHA, KALRN, KBTBD11-OT1, KIFBP, RNF145, RHOBTB3, MYOM2, TBCD,
RALGAPA1, MRPS10, AKT1S1, PPWD1, VPS18, MIEF1, NOG, SEC23A, SLC16A7, ZFAND3, FYN, LRRC42, DCTN1, LAMTOR1, MICALL1, STRA6, ZNF410, MYLIP, TCEANC, WNT3A, CEP20, GALNT13, P3H4, ABHD16A, DAAM1,
SMCR8, CAMTA1, RASA1, R3HDM2, PPIC, HABP4, NOL10, MATN1, ADISSP, RSAD1, SLC16A6, GDI2, DROSHA, CCDC177, AFTPH, CASP1, ZBTB14, SPTY2D1, CSRP3, DCN, ETS1, EEIG1, UNC13A, TACSTD2, PTPRZ1,
SLC35E3, ST6GALNAC2, ATG2B, KDM6A, SELENOT, KIAA0040, CD14, EIF4A1, HTT, SYNE4, RADIL, SAP18, PRKAA2, RBM15, TBC1D22B, CCNY, KCNJ12, ATP5MGL, SLTM, ZDHHC17, CEP85L, ACOT13, TRAM2, NOTCH2NLC, GRM4,
ALAD, CHRM5, GOLGA7, CCT2, TOP3A, CRBN, HOXA5, ENSG00000258461, C3orf70, NAA16, DNAJC15, RANBP17, NEXMIF, P2RY1, MON1B, RBM33, PDE7A, PARG, REG3G, PEAK1, RASL10B, LCLAT1, ATXN7, LMBR1, PPP1R2,
TMEM108, SLC22A23, OSCP1, PTGR3, DOCK10, MBNL3, WDR19, KLHL2, BORCS8-MEF2B, NIPA1, ADRA1B, EXOC6B, HOOK1, KIF11, NNT, ENSG00000268400, DHRS13, TAF4, TPP1, NEMF, ANKRD36, TAC3, FOXN2, GZF1, ALG12,
ATP6V1A, TPT1, TRAF5, PTER, SH3D19, ANKRD10, FAM219B, VGF, ABLIM3, ABCD3, PINK1, CNOT9, INTS3, ZSCAN18, FMNL3, FUT9, MAPK8IP3, HELB, MSL2, MIA-RAB4B, MYLK, NAP1L4, LMBRD2, RSPO2, EGFL7,
LYRM7, PEDS1, UNC45B, HERC3, SAP130, WASHC5, ARB2A, DKK3, TOX3, ZNF704, F8A1, DENND1B, IFI16, ARMH3, KLC2, SERPING1, SLC25A46, TNFAIP8, RBBP4, DYM, LRFN1, LNX2, TSPAN5, MGA, MPL,
GPR37, G3BP2, FHL2, ADIPOR2, RAB11FIP4, DNAJC13, COP1, CHRNA10, WDR3, EIF5A, TTC1, PABPC3, RAI14, PARVA, TRERF1, PPP2R1B, ZNF320, TCEAL9, CWC27, ENSG00000259171, CCSER1, LSS, HDGFL3, LANCL3, SRP9,
DYNC2H1, VTCN1, SDHAF4, DDX3Y, BICD2, RGPD5, DUSP18, VCPKMT, ANO3, NIPAL3, NUDT22, CZIB, RHOJ, DYNC1LI2, DUSP13B, FOXJ3, DCUN1D4, NSUN5, TSPAN6, NRCAM, ARHGAP20, HCRTR2, WDR31, GALK2, VPS36,
HIRA, FAM120C, ENSG00000288695, AL590560.2, USP20, WWOX, PCDHAC2, ADGRA2, RNASE4, ATF3, FASTKD2, BRK1, HEXB, TDP1, STX8, WDR36, LAMTOR3, COL1A1, ZDHHC14, TMEM126A, HDAC6, FHL1, SNX25, SOD2, BSDC1,
AGFG1, RAB6A, PACSIN1, SLC24A3, RFC1, PTPN1, KLF14, BCAS3, FXN, TMEM201, ANKRD36C, FRY, ABCB1, CYLD, SEL1L3, PLPP6, TCP11L1, BIVM, DIS3, ZXDA, TMCC1, ZMYM4, CNTNAP2, PCDHA10, HNRNPK,
NFKB1, SLC43A3, CCDC88A, PARM1, ISLR, DUSP19, PRKG1, TARBP1, ESS2, PPP4R1, IP6K3, SERP1, SUCLG2, ELP6, CNDP2, BRINP3, AMACR, ECI2, ZBTB21, ELAC2, ERCC4, CUL4A, PDXDC1, GRB7, FAT1,
STRN4, ENSG00000288520, ACOX1, RAB26, ARFRP1, NUDT16, GPR17, SDSL, USP2, ASIC1, TMED1, ZNF532, SLC46A2, ITGAV, ENSG00000261732, THY1, HDHD2, USP9Y, SOX6, IRGQ, WDFY1, TIMP3, MLPH, ZDHHC21, TBC1D30,
PPP1R16B, THSD4, CBLN4, KLF7, LRSAM1, BTD, ZC3H14, ERC2, KAT14, TFB1M, MTM1, NOP58, SLC38A12, BBS4, RUNX1T1, ITPRID2, CDYL2, CYBRD1, ATP8A1, VCPIP1, YAF2, AC132217.2, ADGRF5, ZNF654, BRF2,
NR1H2, SYNE1, ZNF280D, MOB4, PLPPR1, ASAP3, ARMCX1, CCL2, ZBTB46, GOLM2, PANK4, EXOSC2, CADM4, ALDOA, NCAM2, INVS, FOXRED1, TTC13, ENSG00000259529, SLC15A3, B3GNT8, JAM3, MPND, KLF6, DCLK1,
MAP4K4, CDK19, HS3ST2, EFNA5, URB1, ERMARD, LOC122455342, ARLN, HHATL, ADCY2, LRRFIP2, SUOX, ALPP, KLHL24, MYEF2, FGF20, RFTN1, DUSP3, CRELD2, OXR1, SCN2A, SNPH, UBE2A, EPHX4, TRAF2,
ENSG00000289791, DDX11, FANCF, HCN2, MRPL47, DPP10, IPCEF1, DEF8, ACSS1, HDHD5, NRXN1, SP5, TPCN2, PRMT3, SLIT3, FAM107A, UBXN10, CYFIP1, ENSG00000288725, IKZF2, PYGB, TCAIM, PCDHA6, FBN1, SLC25A23,
HARS1, SYDE1, YTHDC2, INS-IGF2, PTGFRN, RELT, ENSG00000283189, TRIM2, KCTD8, GTPBP3, CCDC144A, CYP24A1, ARHGEF17, RHOV, MAOB, INAFM1, PLAA, ENSG00000214265, LSR, CDYL, DGKB, AATF, PCDH18, CCDC97, SYNDIG1,
NECAB1, PCGF5, LIMK2, FAM181A, MAPKBP1, LOC128092250, ACTR10, ENSG00000255508, MFSD6, FRMD6, SYP, DGKH, ENSG00000272772, DZIP1, DNAJC18, SYN2, TMEM144, SEC22A, ATP7A, SAMD4A, MAP9, KDM5B, PIK3C2B, RHBDL3, EIF4E3,
ENSG00000269242, SNX17, CTTNBP2NL, MFNG, ENSG00000266302, PBX1, SORL1, SLC16A9, QPRT, FBXW11, DNAJC27, NBEAL2, PLD2, CASZ1, SFXN3, OXNAD1, NCS1, VPS54, ERRFI1, IFTAP, PNMA1, POLR3B, EGR1, H2BC4, PTPRR,
MARCHF9, CACNG8, PCDHA7, RAP1GAP2, NACC2, PTP4A1, FZD5, PLSCR3, SIGLEC10, WWP1, GUCY1A2, MCMBP, ASAP2, ZDHHC13, DNAAF9, NCKAP1, PROM1, TMTC3, TRMT2B, MST1R, PSD3, RANBP9, MAST3, IER2, NUAK2,
MYCBP, PRMT7, ADARB1, PFKFB4, PTPRJ, NAGK, CISH, PES1, CUL2, MMP24, SLC35A3, MAP3K8, SAMTOR, HACL2, TBCC, MCAT, DOP1B, PPP1CB, COPB2, STRN3, SLC25A26, ARMCX5, PEX1, CCDC88C, CCDC28A,
ATG2A, TPGS1, STXBP5, POLR1B, ENSG00000272921, ELP3, ENSG00000284626, NFIA, AMZ2, RAB2A, GAD1, RBM27, KDM3B, COCH, CEP192, MDH2, AGO3, KIAA0586, ENSG00000258728, GALNT1, PRPS2, NARS2, ANXA6, PKD1L1, SPOUT1,
CABLES1, LMTK1, RANBP2, TIRAP, TPH1, SLC1A3, NPNT, NR4A1, GRIN2B, HYCC2, RAB6B, ERICH1, DOCK7, ENSG00000286001, SERPINI1, COX17, AP3B1, GAP43, ZNF697, KCNMA1, RBM28, MINDY2, BLTP3B, EXOC6, PAN3,
KCNS1, PLXDC2, TMOD1, ENSG00000255439, POLD1, KIAA2013, FYB1, TRPC1, TMEM41B, ZFYVE9, MRM1, KCNC2, LRPPRC, SRD5A3, CUL7, STOML1, KCNH7, CDH13, PTPRN2, ZBTB8A, MMP16, KDELR3, FBXO6, ABCC1, ADAM22,
YPEL5, MTF2, HK2, CLPX, ENSG00000203546, UBFD1, FAT4, ENSG00000288591, PMF1, NR4A2, KCNJ9, GPR135, ZSWIM8, ZNF462, ARHGEF6, PSMB1, CEP41, NECAP1, DRP2, TOGARAM1, HENMT1, CEMIP, NYAP1, UTP20, COL8A1,
ENSG00000268173, RPL32, WIPF1, BBS2, DDX10, SV2B, FAM43A, MYB, STX16-NPEPL1, ACSL5, ENSG00000272916, SUCLG1, UCHL5, NIPSNAP1, EXOSC1, SRSF5, IGF2, GAPVD1, TMEM181, GNG12, CYP2J2, CEP68, NYAP2, NUP88, CECR2,
RIMS2, HMGB3, RAB31, ENSG00000254553, RABEP1, TAF1B, ITSN2, SNRPN, SAE1, SNX5, CSTPP1, NFKBIE, GSS, SLC38A6, NWD2, NOL9, ARPC4-TTLL3, ATP6V0C, QRICH2, RAMAC, DCUN1D3, XRN2, ENSG00000285932, IARS2, DDX6

microRNA: hsa-miR-195-5p
